GO term: negative regulation of intrinsic apoptotic signaling pathway in response to DNA damage by p53 class mediator
Species: Macaca mulatta
Database: Gene Ontology annotations
Description: Any process that stops, prevents or reduces the frequency, rate or extent of intrinsic apoptotic signaling pathway in response to DNA damage by p53 class mediator.
Identifier: GO:1902166
Synonyms: down regulation of intrinsic apoptotic signaling pathway in response to DNA damage by p53 class mediator; down-regulation of intrinsic apoptotic signaling pathway in response to DNA damage by p53 class mediator; downregulation of intrinsic apoptotic signaling pathway in response to DNA damage by p53 class mediator
Parent terms: is a regulation of intrinsic apoptotic signaling pathway in response to DNA damage by p53 class mediator; is a negative regulation of intrinsic apoptotic signaling pathway in response to DNA damage; is a negative regulation of intrinsic apoptotic signaling pathway by p53 class mediator
Regulates: negatively regulates intrinsic apoptotic signaling pathway in response to DNA damage by p53 class mediator
Aspect: biological process
Evidence codes: IBA biological aspect of ancestor; IEA electronic annotation

Genes annotated directly (2):
- BCL2L12 (BCL2 like 12): involved in, IBA
- CD74 (CD74 molecule): involved in, IBA; IEA

Genes annotated directly: involved in, IEA (10):
AK6, ATAD5, CD44, KDM1A, MARCHF7, SIRT1, TAF9, TAF9B, TRIAP1, ZNF385A
